Gene list: transforming growth factor beta receptor homodimeric complex
Species: Homo sapiens
Database: Harmonizome dataset COMPARTMENTS Text-mining Protein Localization Evidence Scores
Description: A homodimeric receptor complex that consists of two TGF-beta receptor monomers. (Gene Ontology, GO_0070022)
Set type: cellular component
Association: protein-cellular component associations from automated text-mining of biomedical literature
Measurement: association by text-mining

Genes (60):
- TGFBR1 (transforming growth factor beta receptor 1)
- TGFBR2 (transforming growth factor beta receptor 2)
- TGFB1 (transforming growth factor beta 1)
- ACVR1B (activin A receptor type 1B)
- SMAD7 (SMAD family member 7)
- ACVR1C (activin A receptor type 1C)
- SMAD2 (SMAD family member 2)
- ENG (endoglin)
- SMAD6 (SMAD family member 6)
- SMAD4 (SMAD family member 4)
- SMAD3 (SMAD family member 3)
- SMURF1 (SMAD specific E3 ubiquitin protein ligase 1)
- HECW1 (HECT, C2 and WW domain containing E3 ubiquitin protein ligase 1)
- ZFYVE16 (zinc finger FYVE-type containing 16)
- TGFB3 (transforming growth factor beta 3)
- SMAD9 (SMAD family member 9)
- PMEPA1 (prostate transmembrane protein, androgen induced 1)
- SMAD5 (SMAD family member 5)
- SERPINE1 (serpin family E member 1)
- ALK (ALK receptor tyrosine kinase)
- ZFYVE9 (zinc finger FYVE-type containing 9)
- BMPR1A (bone morphogenetic protein receptor type 1A)
- MAP3K13 (mitogen-activated protein kinase kinase kinase 13)
- AMHR2 (anti-Mullerian hormone receptor type 2)
- ACVR1 (activin A receptor type 1)
- MAP3K12 (mitogen-activated protein kinase kinase kinase 12)
- FOXH1 (forkhead box H1)
- MAP3K20 (mitogen-activated protein kinase kinase kinase 20)
- TRIP6 (thyroid hormone receptor interactor 6)
- FKBP1A (FKBP prolyl isomerase 1A)
- SMURF2 (SMAD specific E3 ubiquitin protein ligase 2)
- TGFB2 (transforming growth factor beta 2)
- CCN2 (cellular communication network factor 2)
- JUNB (JunB proto-oncogene, AP-1 transcription factor subunit)
- SKI (SKI proto-oncogene)
- RAPGEF3 (Rap guanine nucleotide exchange factor 3)
- LPP (LIM domain containing preferred translocation partner in lipoma)
- ID1 (inhibitor of DNA binding 1)
- CXADR (CXADR cell adhesion molecule)
- FCGR2B (Fc gamma receptor IIb)
- BMP4 (bone morphogenetic protein 4)
- SLC5A5 (solute carrier family 5 member 5)
- ABL1 (ABL proto-oncogene 1, non-receptor tyrosine kinase)
- RUNX1 (RUNX family transcription factor 1)
- TPO (thyroid peroxidase)
- CLU (clusterin)
- FCGR2A (Fc gamma receptor IIa)
- MECOM (MDS1 and EVI1 complex locus)
- ELN (elastin)
- FCGR1A (Fc gamma receptor Ia)
- CMA1 (chymase 1)
- FBN1 (fibrillin 1)
- PTGS2 (prostaglandin-endoperoxide synthase 2)
- LEPR (leptin receptor)
- LRP2 (LDL receptor related protein 2)
- ROCK1P1 (Rho associated coiled-coil containing protein kinase 1 pseudogene 1)
- WNT1 (Wnt family member 1)
- BRCA2 (BRCA2 DNA repair associated)
- RIPK1 (receptor interacting serine/threonine kinase 1)
- CD59 (CD59 molecule (CD59 blood group))
